Disease: progressive non-fluent aphasia
Species: Rattus norvegicus
Database: Rat Genome Database disease ontology annotations
Description: A primary progressive aphasia that is characterized by agrammatism, laborious speech, alexia, and agraphia, frequently accompanied by apraxia of speech.
Identifier: DOID:0081390
Synonyms: Agramatic variant of primary progressive aphasia; nonfluent agrammatic PPA; Non fluent Primary Progressive Aphasia; PPA Syndrome; PPA Syndromes; Primary Progressive Nonfluent Aphasia
Parent terms: is a primary progressive aphasia; is a Frontotemporal Lobar Degeneration
Evidence codes: ISO sequence orthology

Genes annotated directly (1):
- Tbk1 (TANK-binding kinase 1): ISO from ClinVar
